# retinal ischemia

Organism: Homo sapiens
Source: Rat Genome Database disease ontology annotations
Evidence codes: ISO sequence orthology

An ischemia that is characterized by restriction in blood supply to the retina.

Genes annotated directly (8):
- H19 (H19 imprinted maternally expressed transcript): ameliorates, ISO PMID:31127201
- HIF1A (hypoxia inducible factor 1 subunit alpha): treatment, ISO PMID:23537149
- HMOX1 (heme oxygenase 1): treatment, ISO PMID:23537149
- MMP9 (matrix metallopeptidase 9): treatment, ISO PMID:23537149
- NGB (neuroglobin): ISO PMID:22553688
- PTGER4 (prostaglandin E receptor 4): ISO PMID:12821538
- THY1 (Thy-1 cell surface antigen): treatment, ISO PMID:23537149
- VEGFA (vascular endothelial growth factor A): treatment, ISO PMID:23537149

Identifier: DOID:12510
Parent terms: is a retinal vascular disease; is a ischemia
